# positive regulation of gamma-aminobutyric acid secretion

Organism: Canis lupus familiaris
Source: Gene Ontology annotations
Aspect: biological process
Evidence codes: IEA electronic annotation

Any process that activates or increases the frequency, rate or extent of the regulated release of gamma-aminobutyric acid.

Genes annotated directly (1):
- TRH (thyrotropin releasing hormone): involved in, IEA

Identifier: GO:0014054
Synonyms: positive regulation of GABA secretion; up regulation of gamma-aminobutyric acid secretion; up-regulation of gamma-aminobutyric acid secretion; upregulation of gamma-aminobutyric acid secretion
Parent terms: is a regulation of gamma-aminobutyric acid secretion; is a positive regulation of organic acid transport; is a positive regulation of secretion; is a positive regulation of amino acid transport
Regulates: positively regulates gamma-aminobutyric acid secretion
